Gene list: PDHB
Species: Homo sapiens
Database: Harmonizome dataset NURSA Protein-Protein Interactions
Description: pyruvate dehydrogenase (lipoamide) beta. The pyruvate dehydrogenase (PDH) complex is a nuclear-encoded mitochondrial multienzyme complex that catalyzes the overall conversion of pyruvate to acetyl-CoA and carbon dioxide, and provides the primary link between glycolysis and the tricarboxylic acid (TCA) cycle. The PDH complex is composed of multiple copies of three enzymatic components: pyruvate dehydrogenase (E1), dihydrolipoamide acetyltransferase (E2) and lipoamide dehydrogenase (E3). The E1 enzyme is a heterotetramer of two alpha and two beta subunits. This gene encodes the E1 beta subunit. Mutations in this gene are associated with pyruvate dehydrogenase E1-beta deficiency. Alternatively spliced transcript variants have been found for this gene. [provided by RefSeq, Mar 2012] (NCBI Entrez Gene Database, 5162)
Link: http://www.ncbi.nlm.nih.gov/gene/5162
Set type: interacting protein
Association: protein-protein associations by co-occurrence of proteins in complexes recovered using IP-MS
Measurement: protein complex by immuno-precipitation followed by mass spectrometry

Genes (6):
PDHA1 OGDH DLD OGDHL DLAT KGD4
